Organism: Homo sapiens
Source: Harmonizome dataset GDSC Cell Line Gene Expression Profiles
Set type: cell line
Association: gene-cell line associations by differential expression of gene across cell lines
Measurement: gene expression by microarray

High expression (118):
PTHLH F8 SDHAP1 SYNPO APOL1 EGLN3 GAL3ST1 SDHA NR1H4 APOL2 SLC4A4 NMB PLIN2 PREX2 ADAM18 CST5 PHKA2 CCDC91 KMO SIRPA ANXA4 RHOB CCN5 COXFA4L2 CYSLTR2
RARRES2 SLCO2B1 AQP9 BHMT SULT1C2 PLCB4 UGT2A3 FPR3 TSPAN2 CST2 MTCP1 ADAMTSL3 LEPROT PVR BHMT2 DPP4 GGT1 ZNF710 ZNF395 C1QL1 SLC6A3 PTER PIGB CYP2C9 ADORA1
OPN3 POGLUT2 LPCAT1 CYP2J2 PLCB1 SLC3A1 SLC9D1 BTG1 SERPINA6 WASHC4 PSPH SHMT1 F2 JCAD FGG ENPEP CAPZA2 SLC2A1 MAOB TRAPPC2L CP GGTLC1 BPESC1 ZNF281 TMEM50A
YAF2 HKDC1 TRAM1 PFKP FGB DRAM1 ANKLE2 DGCR5 SPART FXYD2 GUCY1B1 UGT2B28 RBX1 TGFA TM2D1 STX2 GNG11 TNS1 CLCC1 HSD17B14 GNPAT MPPED1 PDZK1 RELN CA12
RNASET2 ITPA ZMAT5 TMED5 EEA1 SLC22A5 SNX5 SPAG4 MRPL20 HAVCR1 FABP6 HPCAL1 SLC35H1 HEXA ITM2B FGA HNF1B OR2C1

Low expression (207):
TAF11, ELMO3, NRN1, CDK5RAP2, PEX6, GTPBP3, LRFN3, ZNF430, PDCL, TPM4, KLK13, POLE3, H3C10, GTPBP8, ABCC10, SIPA1, APBB3, TMCC2, STS, JARID2, SLC35E1, TCF3, ALOX15B, COL9A2, HIF1A,
TRMT1, H2AC25, PPID, NXF2, SLC39A7, SLC31A1, L2HGDH, CHERP, ZC3H3, CEL, REL, PRRC2A, ITPKB, LEF1, CTTNBP2NL, ZNF440, NCOA2, BRD2, NUP188, PPP2R5C, CAMK2B, PPT2, TRIM27, FBXW4P1, CRIPT,
PBX2, TAF15, BAG6, GFUS, POP1, KIAA1217, TGS1, ISYNA1, FAM53B, SKIC2, AHSA1, KLC1, CDADC1, ILF3, CALM1, CYP1A1, RALGDS, WDR4, NELFA, PFDN6, H4C5, PUF60, CBX4, FLCN, INTS8,
CDC34, BICRAL, XPO7, GHRHR, HECA, SCRIB, PHF1, MAPK13, GTF2H4, WIPI2, UCP2, CAPN3, RAD21, SET, FBXW2, PHOX2A, SPATA1, SNED1, HCG18, HTRA2, GSDMB, CFD, NPY2R, PPP6C, DCAF7,
WHR1, PTK2B, LARS2, AP2B1, POMT2, SLC12A6, H1-10, SEC16A, POM121, AKAP8L, DHX16, NOVA2, ATIC, TIAM1, UBXN7, SRBD1, FDFT1, FNTA, PKN1, EXOSC4, KCNMB2, ACSL3, MXD4, MRM1, LAPTM5,
GTF2H3, RDH11, EPHB6, COQ8A, RAD54L2, HSP90AB1, CORO2A, ZNF148, UBAP2, SPOCK2, NDE1, BRD8, HMGA1, CMTR1, MAN1C1, TJAP1, H2AC14, TOX3, YIF1A, ABL2, A4GALT, GK2, TECR, DDX24, TRAF3IP3,
PABPC1, SFXN1, MIA, WDR76, MED27, GLI1, GRPEL1, BMX, NDUFS1, HMG20B, TP53I11, ICAM5, GATAD2A, RXRB, UBR2, CYP2D6, CLEC11A, IP6K1, CD5L, CEACAM6, RBM38, CCNK, EEF2, H2BC15, DHX8,
GSK3B, CDC42, PABPC3, RANBP9, CEP162, SYNGR3, ICA1, CEACAM4, RNF5, TBCC, BDH1, RAD23A, MRPL2, PNPLA3, C2CD2L, FBRS, AP1S1, RNF121, INSL4, CPSF1, ADGRE3, RING1, ILKAP, AP3D1, ANP32B,
RPP21, HES2, HTR2B, SFRP5, CLIC5, LZTS3, ZBTB48

Gene set: OS-RC-2
A immortal human kidney-derived cell line cell that has the characteristics: Renal tumor cell from a Japanese. Transplantable to nude mice. (Cell Line Ontology, CLO_0050889)
